Organism: Danio rerio
Source: Gene Ontology annotations
Aspect: biological process
Evidence codes: IBA biological aspect of ancestor

Genes annotated directly: involved in, IBA (4):
- exosc5 (exosome component 5)
- exosc6 (exosome component 6)
- exosc10 (exosome component 10)
- exosc2 (exosome component 2)

GO term: poly(A)-dependent snoRNA 3'-end processing
Any process involved in forming the mature 3' end of a snoRNA molecule linked to prior polyadenylation of the 3'-end of the precursor snoRNA.
Identifier: GO:0071051
Synonyms: polyadenylation-dependent snoRNA 3'-end processing
Parent terms: is a sno(s)RNA 3'-end processing
